GO term: PRC1 complex
Species: Mus musculus
Database: Gene Ontology annotations
Description: A multiprotein complex that mediates monoubiquitination of lysine residues of histone H2A (lysine-118 in Drosophila or lysine-119 in mammals). The complex is required for stable long-term maintenance of transcriptionally repressed states and is involved in chromatin remodeling.
Identifier: GO:0035102
Synonyms: Polycomb repressive complex 1
Parent terms: is a nuclear ubiquitin ligase complex; is a PcG protein complex
Aspect: cellular component
Evidence codes: IBA biological aspect of ancestor; IDA direct assay; IEA electronic annotation; ISO sequence orthology; ISS sequence or structural similarity

Genes annotated directly (10):
- Cbx2 (chromobox 2): part of, IEA; ISS; IBA; ISO
- Samd11 (sterile alpha motif domain containing 11): part of, IDA PMID:33603070
- Phc2 (polyhomeotic 2): part of, IDA PMID:16359901; IBA; ISO
- Rnf2 (ring finger protein 2): part of, IDA PMID:16359901; IEA; ISO
- Bmi1 (Bmi1 proto-oncogene, polycomb ring finger): part of, IDA PMID:16359901; IBA; IEA; ISO
- Cbx8 (chromobox 8): part of, IDA PMID:16359901; ISS; IBA; IEA; 1 more
- Cbx7 (chromobox 7): part of, IDA PMID:19636380; IEA
- Samd7 (sterile alpha motif domain containing 7): part of, IDA PMID:28900001; IDA PMID:33603070
- Ring1 (ring finger protein 1): part of, IDA PMID:16359901; IEA; ISO
- Pcgf2 (polycomb group ring finger 2): part of, IDA PMID:16359901; ISS; IBA; IEA; 1 more

Genes annotated directly: part of, ISS; IBA; IEA; ISO (4):
Phc1, Cbx4, Phc3, Pcgf6

Genes annotated directly: part of, IBA (4):
- Cbx6 (chromobox 6)
- Pcgf1 (polycomb group ring finger 1)
- Pcgf3 (polycomb group ring finger 3)
- Pcgf5 (polycomb group ring finger 5)
